Gene group: Soluble glutathione s-transferases (GST-C)
Species: Drosophila melanogaster
Database: FlyBase gene groups
Identifier: FBgg0000155
Parent terms: subgroup of Glutathione s-transferases (GST)

Members (35):
- GstD10 (Glutathione S transferase D10)
- GstE5 (Glutathione S transferase E5)
- se (sepia)
- GstD9 (Glutathione S transferase D9)
- GstE3 (Glutathione S transferase E3)
- GstE1 (Glutathione S transferase E1)
- GstE8 (Glutathione S transferase E8)
- GstD1 (Glutathione S transferase D1)
- GstT2 (Glutathione S transferase T2)
- GstZ2 (Glutathione S transferase Z2)
- GstO2 (Glutathione S transferase O2)
- GstE9 (Glutathione S transferase E9)
- GstE10 (Glutathione S transferase E10)
- GstD2 (Glutathione S transferase D2)
- GstD5 (Glutathione S transferase D5)
- GstO1 (Glutathione S transferase O1)
- GstE11 (Glutathione S transferase E11)
- gfzf (GST-containing FLYWCH zinc-finger protein)
- GstE7 (Glutathione S transferase E7)
- GstD6 (Glutathione S transferase D6)
- GstZ1 (Glutathione S transferase Z1)
- GstD8 (Glutathione S transferase D8)
- GstE4 (Glutathione S transferase E4)
- GstE2 (Glutathione S transferase E2)
- GstD7 (Glutathione S transferase D7)
- GstE14 (Glutathione S transferase E14)
- GstO3 (Glutathione S transferase O3)
- GstS1 (Glutathione S transferase S1)
- GstT3 (Glutathione S transferase T3)
- GstE6 (Glutathione S transferase E6)
- GstT1 (Glutathione S transferase T1)
- GstD11 (Glutathione S transferase D11)
- GstE12 (Glutathione S transferase E12)
- GstD4 (Glutathione S transferase D4)
- GstE13 (Glutathione S transferase E13)
